SNU761 LIVER
Homo sapiens, Enrichr library Cancer Cell Line Encyclopedia

Set type: genes highly expressed in a cancer cell line relative to other lines
Resource: https://portals.broadinstitute.org/ccle/home

Genes (210):
MIA2, CSPP1, SULT1C4, ERICH5, F10, WDR13, KLKB1, MATN3, CHKA, FNDC4, CLTRN, TPCN2, ACOX3, KIF3C, BICC1, PROC, TRIM45, SMIM24, CA9, LOC100505912, SLC14A1, KRT12, CREG2, NYAP2, ZXDB,
OVGP1, FOXS1, CCN5, AMBP, RASSF9, INF2, NEURL3, ANKRD1, TUBA4B, ACSM1, RAB9B, RANGAP1, CPZ, APOB, F7, ACSM5, ARSL, CYP2C9, AMPH, CREB3L3, PLEKHH2, DNM3, GC, TSHZ2, PAQR9,
MOSPD1, IGDCC4, KLB, BMF, FILIP1L, MMP24, PDGFB, UBD, ADAMTS10, LTO1, SULT1B1, ZNF281, SULT1C2, CXCL6, ORM1, RND1, UGT2A3, SERPINA6, AGT, GALNT15, KIF12, CFAP221, C8B, ULK1, LOC440028,
CX3CL1, SLC22A3, LOC255130, DYSF, ART5, GLP2R, ABCC6, RIC8B, SERPINA5, SMCO3, MASP1, VNN1, TM4SF4, CACNA1H, ONECUT1, LHX1, MAOB, NPFFR2, CYP3A5, PPP1R12B, TRAV13-2, THAP2, SLN, FGG, BAAT,
FGA, ALDH3B1, BEAN1, LOC100289187, APCS, UGT2B15, LOC100505562, F2, PLA1A, B4GALNT2, A1CF, UGT2B4, SLC30A10, PGCKA1, RASSF4, RRAD, SPON2, CTTN, CEP170B, COL28A1, NGEF, PLA2G4C, LINC00312, HABP2, TMEM176A,
AADAC, OR7D2, PITPNM1, DNAJB2, C5, HPX, NDUFS8, ARHGEF18, LINC00862, PHKA2, FSTL3, CNGA1, UGT1A6, PWWP3B, CCR3, PIEZO2, RGS9, CHST9, LOC283050, CERS2, CHDH, SERPINA1, NSD3, TMEM156, SPINK1,
CTTNBP2, GARNL3, EDA, GPAM, IGFBP1, CPA6, SMPX, VTN, NCF2, FBLN1, SLC19A3, OLFML2B, LOC100507487, F11, C5orf46, PSG5, APOA2, CEACAM19, PRODH2, DHDDS, PRKAB2, PON1, FGB, KRT20, TAPT1,
CCDC148, ITIH2, CCDC198, ART4, UNC5CL, APOH, ANXA13, TMEM37, PAPLN, AKT1, TMEM176B, TTLL6, PLCXD3, TLL1, RBP4, ORM2, LOC100506895, NUAK2, STBD1, ALB, SHC2, CYP2C18, IDUA, NDP, LOC100130894,
LIPC, IL11, NR1H4, NR5A2, SERPINA3, LRRN2, GABRE, SLC15A1, PKHD1, PSG2
